# VB 20B7

Organism: Homo sapiens
Source: Probes & Drugs

Targets (9):
- CYP1A2 (cytochrome P450 family 1 subfamily A member 2): biochemical pActivity 6.0
- HTR3B (5-hydroxytryptamine receptor 3B): biochemical pActivity 6.02
- CYP3A4 (cytochrome P450 family 3 subfamily A member 4): biochemical pActivity 6.2
- CYP2C19 (cytochrome P450 family 2 subfamily C member 19): biochemical pActivity 6.2
- RORC (RAR related orphan receptor C): biochemical pActivity 5.15
- CYP2D6 (cytochrome P450 family 2 subfamily D member 6 (gene/pseudogene)): biochemical pActivity 4.4
- HTR3A (5-hydroxytryptamine receptor 3A): biochemical pActivity 6.02
- CYP2C9 (cytochrome P450 family 2 subfamily C member 9): biochemical pActivity 5.1
- FFP: biochemical pActivity 4.0
